Compound: ifosfamide
Species: Homo sapiens
Database: DSigDB
Evidence: text mining of abstracts

Genes named with it (18):
- AFP (alpha fetoprotein): PMID 22175254, 21359564, 20890864, 22856413, 24262714, 20979002
- ALB (albumin): PMID 20653357, 20182727, 20861178, 20033290, 20033290, 21457771
- ALDH1B1 (aldehyde dehydrogenase 1 family member B1): PMID 24379264, 23220588, 24677340, 24677340, 24677340
- ASRGL1 (asparaginase and isoaspartyl peptidase 1): PMID 22961349, 21990393, 22675173, 24492044, 24468315, 23772308
- CD99 (CD99 molecule (Xg blood group)): PMID 22557788, 20464325, 22392199, 25058776, 20186557, 23853184
- CDT1 (chromatin licensing and DNA replication factor 1): PMID 20435572, 24468315, 21116747, 21116747, 24145283, 24145283
- CREBZF (CREB/ATF bZIP transcription factor): PMID 22675173, 24492044, 24468315, 21116747, 22639106, 24062259
- CSF3 (colony stimulating factor 3): PMID 21785570, 22312103, 21847127, 22954508, 20963638, 23619987
- CYGB (cytoglobin): PMID 21377940, 22429982, 20446865, 23899130, 22815775, 20507880
- CYREN (cell cycle regulator of NHEJ): PMID 21052774, 21988046, 20423688, 20890864, 23272660, 23587603
- DES (desmin): PMID 25058776, 19995788, 23994981, 24112266, 22669517
- KAT5 (lysine acetyltransferase 5): PMID 24019289, 24739050, 22295202, 23328173, 23011233, 20377835
- MTOR (mechanistic target of rapamycin kinase): PMID 20464642, 23539498, 22035513, 23714556, 22987955
- MTX1 (metaxin 1): PMID 23242601, 21884438, 24505545, 23868695, 24229684
- PR@: PMID 20154502, 22152120, 19756371, 20694800, 21059639
- TP53 (tumor protein p53): PMID 19560836, 24557586, 20841471, 22580237, 22580237, 23520471
- VEGFA (vascular endothelial growth factor A): PMID 24366297, 24366297, 24494026, 22035513, 23714556
- VIM (vimentin): PMID 20464325, 25058776, 24349811, 23994981, 24518722, 22669517
